GO term: FAD transmembrane transport
Species: Canis lupus familiaris
Database: Gene Ontology annotations
Description: The process in which flavin-adenine dinucleotide (FAD) is transported across a membrane. FAD forms the coenzyme of the prosthetic group of various flavoprotein oxidoreductase enzymes, in which it functions as an electron acceptor by being reversibly converted to its reduced form.
Identifier: GO:0035350
Synonyms: FAD membrane transport
Parent terms: is a FAD transport; is a nucleotide transmembrane transport
Child terms with annotated genes: mitochondrial FAD transmembrane transport (1)
Aspect: biological process
Evidence codes: IEA electronic annotation

Genes annotated directly (1):
- SLC25A17 (solute carrier family 25 member 17): involved in, IEA

Further genes annotated to more specific terms (1):
SLC25A32
